Organism: Bos taurus
Source: Gene Ontology annotations
Aspect: molecular function
Evidence codes: IEA electronic annotation; ISS sequence or structural similarity; NAS non-traceable author statement

Genes annotated directly (4):
- KCNJ5 (potassium inwardly rectifying channel subfamily J member 5): contributes to, IEA | enables, IEA; ISS
- KCNJ9 (potassium inwardly rectifying channel subfamily J member 9): contributes to, IEA | enables, IEA
- KCNJ6 (potassium inwardly rectifying channel subfamily J member 6): enables, IEA
- KCNJ3 (potassium inwardly rectifying channel subfamily J member 3): contributes to, IEA | enables, IEA

Complexes and other annotated entities (1):
- I(KACh) inward rectifier potassium channel complex: enables, NAS PMID:19703462

GO term: G-protein activated inward rectifier potassium channel activity
Enables the transmembrane transfer of a potassium ion by an inwardly-rectifying voltage-gated channel, where the inward rectification is due to a voltage-dependent block of the channel pore by a G protein. An inwardly rectifying current-voltage relation is one where at any given driving force the inward flow of K+ ions exceeds the outward flow for the opposite driving force.
Identifier: GO:0015467
Synonyms: G protein activated inward rectifier potassium channel activity; G protein enhanced inward rectifier potassium channel activity; G-protein enhanced inward rectifier potassium channel activity; G-protein-activated inward rectifier potassium channel activity; G-protein-enhanced inward rectifier potassium channel activity
Parent terms: is a inward rectifier potassium channel activity
